GO term: negative regulation of cellular senescence
Species: Mus musculus
Database: Gene Ontology annotations
Description: Any process that stops, prevents or reduces the frequency, rate or extent of cellular senescence.
Identifier: GO:2000773
Parent terms: is a negative regulation of cellular process; is a regulation of cellular senescence
Regulates: negatively regulates cellular senescence
Aspect: biological process
Evidence codes: IDA direct assay; IEA electronic annotation; IGI genetic interaction; IMP mutant phenotype; ISO sequence orthology; ISS sequence or structural similarity

Genes annotated directly (17):
- Abl1 (Abl proto-oncogene 1, non-receptor tyrosine kinase): acts upstream of or within, IGI with Cdkn2a (negatively regulates cellular senescence) PMID:22729085
- Ang (angiogenin, ribonuclease, RNase A family, 5): involved in, IDA PMID:33758201
- Bcl2l12 (BCL2 like 12): acts upstream of or within, IDA PMID:20837658
- Bcl6 (B cell leukemia/lymphoma 6): acts upstream of or within, IMP PMID:23209284
- Fbxo5 (F-box protein 5): involved in, ISS; IEA; ISO
- Fzr1 (fizzy and cell division cycle 20 related 1): involved in, IMP PMID:21241890
- Gch1 (GTP cyclohydrolase 1): involved in, ISO
- Hmga2 (high mobility group AT-hook 2): involved in, IMP (occurs in bone marrow cell) PMID:23072816
- Nampt (nicotinamide phosphoribosyltransferase): involved in, ISO
- Plk2 (polo like kinase 2): involved in, IMP (occurs in adult endothelial progenitor cell) PMID:27908889
- Prkdc (protein kinase, DNA activated, catalytic polypeptide): involved in, ISO; IEA
- Pten (phosphatase and tensin homolog): involved in, IMP PMID:21241890
- Sirt1 (sirtuin 1): involved in, ISS; IEA; ISO
- Slc6a6 (solute carrier family 6 (neurotransmitter transporter, taurine), member 6): involved in, IMP PMID:37289866
- Trp63 (transformation related protein 63): involved in, ISO
- Ybx1 (Y box protein 1): involved in, IMP PMID:29712925
- Zkscan3 (zinc finger with KRAB and SCAN domains 3): involved in, ISS

Genes annotated directly: involved in, IEA; ISO (10):
Akt3, Cdk6, Mif, Rbl1, Sirt6, Tbx2, Terf2, Tert, Twist1, Wnt1
